L-Phenylalanine (HMDB00159)
Homo sapiens, Enrichr library HMDB Metabolites

Set type: enzymes and proteins linked to a metabolite
Resource: http://www.hmdb.ca/downloads

Genes (15):
GOT1, LPO, MPO, TH, FARSB, FARSA, EPX, PRDX6, FARS2, SLC7A8, PAH, GOT2, DDC, TAT, KYAT1
